Organism: Homo sapiens
Source: Enrichr library HMDB Metabolites
Set type: enzymes and proteins linked to a metabolite
Resource: http://www.hmdb.ca/downloads

Genes (29):
CHST12, HS3ST2, PAPSS2, HS3ST1, SLC35B2, ENPP3, ENPP1, HS3ST5, CHST7, HS3ST3B1, SULT1A3, SULT1A2, GAL3ST1, TPST2, HS6ST1, HS6ST2, HS3ST3A1, HS6ST3, PAPSS1, SULT1E1, SULT2B1, GALNAC4S6ST, CHST3, SLC35B3, TPST1,
CHST13, BPNT1, CHST11, SULT2A1

Set: PPS (HMDB01134)
